# ZNF750 (zinc finger protein 750)

Organism: Homo sapiens
Source: ChEA3 tissue library, other lower GI
Content: genes co-expressed with the factor in samples of this tissue

Co-expressed genes (300):
SPINT3, DUOXA1, FXYD4, TPD52L1, SLC25A48, TESMIN, SCGB1D2, ZNF528, SLC46A2, FOLR1, OCIAD2, CXCL17, SLC25A38, ATP6V1H, SCGB1D4, SLC7A4, CST1, OR7C1, TMED3, RNASET2, ACP6, ADAMTS8, RP11-546M4.1, NALF2, CAMP,
BOLA2P1, SYT10, CKMT2, LARGE2, SLC43A1, TM7SF2, JHY, ATP6V1G1, UPK1B, ALDH3B2, ABCG1, MCCD1, AC013262.1, AWAT2, SPHK1, GMPR, TTC21A, PRB3, STX19, MPP4, PDLIM1P4, HOXB5, CYB5A, AP1S3, XTBD1P2,
HMGB3P19, OR7E4P, RP11-147I11.1, FRAT2, TUBB4BP3, HSPE1P7, WFDC2, KRTAP21-2, RPL26P9, HLA-DOB, ETF1P3, RPL36AP40, AK4P6, GNG11, MMP26, TRMT10A, MT1X, CREB3L1, MTNR1B, GAPDHP20, ABRACL, TLR5, LHFPL7, GPR15LG, PEBP4,
CITED4, AC138517.4, ASRGL1, HEY1, CBR3, GAPDHP24, GLYATL3, PIWIL2, RNF183, TSTD1, RP11-392O18.2, WHRN, DUOX1, RP5-935K16.2, COA8, FAIM, GAL, RNF208, ARSA, PCP2, HLA-DMB, MT1F, H3-5, ARSG, DYNC1I1,
RP11-248E9.7, HSPB9, ARSF, RP11-2C24.5, ZSWIM4, CES4A, ATP2B2, NDUFC2, DNAJC15, LTC4S, OR7E158P, SMIM5, HEY2, KRTCAP3, TLCD1, SCGB2A1, RP3-454G6.2, CTD-2501B8.5, RP11-723O4.6, VPREB3, HSD3BP4, KRT18P48, BEX5, SSC4D, HOXB7,
CSRP2, ATP6V0E2, MORF4L1P1, CTAGE9, CNOT11, LINGO4, SMIM22, ZNF563, RPF2, TLE6, USP41P, DLX5, CST4, SEC11C, MT1E, CYP26A1, KYAT1, AC013470.8, METAP1, RAB4A, HGD, ILDR1, POU5F1, KBTBD3, SOX7,
ZNF880, ADK, PCARE, MTCO3P22, CCN3, FOXA2, SEPTIN4, GMNN, MSX1, COX17, SERPINA5, MTCO3P21, ISG20, UCK2, XXBAC-B562F10.12, DLX6, MGST2, AC114755.7, PPA1, PRSS55, ICA1, RAB25, TMEM154, SLC25A10, CYB5R2,
MTND4P35, SVIP, STXBP6, NSDHL, ANKRD35, GTF3C6, AK7, DTNB, ZNF814, LRRC26, GGCT, ECI2, CFAP100, ALDH6A1, RP11-231P20.2, ERLEC1, FARSB, TM4SF1, HMGB3, KRT18P16, TMSB10, TPMTP2, ZDHHC12, PLPP2, SQLE,
BASP1P1, ODAD4, HMGN3, ECHS1, ARL4D, DCXR, GPT2, BARD1, ZBED3, GTF2H5, VAMP8, DGLUCY, KRT8P34, FAAH2, MIEN1, PRSS16, OR2A4, RPS6P25, SORD, NEK10, GP2, ARL4C, ANKRD37, PRKAG2, SULT2B1,
AC145212.1, YARS2, C18orf32, RP11-152F13.13, IL20RA, NPDC1, COX6A2, KRT18P11, ST3GAL6, SERPINB9, SOX17, PPP1R36, TRIML2, MKRN2OS, SORBS2, RP11-706O15.8, PINX1, TMEM141, AC006978.6, MRPS17, RP4-796I17.5, TPI1P2, FSBP, NDUFA5P11, MT1A,
ZNF749, CRIP2, OFD1, CDH18, BRF1, TNNC1, OPRPN, NDUFA7, RPL34P6, PRKX, SRP14, ACP1, TSHZ2, RORC, NXF2B, GAD1, TFCP2L1, ZBED2, HCAR1, FBXL8, KIF27, PAK6, TEC, MPC1, OR6R2P,
NOP10, JMJD7, SPAG4, PRR34, MFSD6L, CLN8, COX16, MAPK8IP1, PHYHD1, GLRX2, SYCE1L, TBP, RP11-24H1.1, RP11-159H20.3, RECQL5, MTCO1P25, GJB6, RP5-967N21.7, FAM174B, AP1M2, ATP6V1C2, CD9, PIR, AC093142.2, SCGB2A2
